Organism: Escherichia coli K-12
Source: Gene Ontology annotations
Aspect: molecular function
Evidence codes: IBA biological aspect of ancestor; IDA direct assay; IEA electronic annotation

Genes annotated directly (1):
- lpxA (acyl-): enables, IDA PMID:3549716; IEA; IBA

GO term: acyl-[acyl-carrier-protein]-UDP-N-acetylglucosamine O-acyltransferase activity
Catalysis of the reaction: a (3R)-hydroxyacyl-[ACP] + UDP-N-acetyl-alpha-D-glucosamine = a UDP-3-O-[(3R)-3-hydroxyacyl]-N-acetyl-alpha-D-glucosamine + holo-[ACP].
Identifier: GO:0008780
Synonyms: acyl-[acyl-carrier protein]-UDP-N-acetylglucosamine O-acyltransferase activity; acyl-ACP-UDP-N-acetylglucosamine O-acyltransferase activity
Parent terms: is a acyltransferase activity, transferring groups other than amino-acyl groups
